Neural cells, Hippocampus
Mus musculus, singleCellBase

Subtypes: Classical neuronal cells; Classical panneuronal cells; Interneurons; Neurons; Pyramidal neurons; Hippocamposeptal neurons; O-LM cells; Basket cells; Bistratified cells; Oriens-Bistratified (O-Bi) cells; Axo-axonic cells in isocortex; MGE-derived neurogliaform cells; Ivy cells; Caudal ganglionic emin
Papers: In Vivo Chimeric Alzheimer Disease Modeling of Apolipoprotein E4 Toxicity in Human Neurons | bigSCale:an analytical framework for big-scale single-cell data | Classes and continua of hippocampal CA1 inhibitory neurons revealed by single-cell transcriptomics | Developmental, cellular, and behavioral phenotypes in a Mouse model of congenital hypoplasia of the dentate gyrus | RUNX1 and CBFbeta-SMMHC transactivate target genes together in abnormal myeloid progenitors for leukemia development
Tissue: Hippocampus

Markers, PMID 32726626 (2):
- Map2 (microtubule-associated protein 2)
- TUJ1

Markers, PMID 32726626 (2):
- Syn1 (synapsin I)
- Rbfox3 (RNA binding protein, fox-1 homolog (C. elegans) 3)

Markers, PMID 29724792 (1):
Grad1

Markers, PMID 29724792 (2):
- Thy1 (thymus cell antigen 1, theta)
- Mdh1 (malate dehydrogenase 1, NAD (soluble))

Markers, PMID 29724792 (1):
Gria1

Markers, PMID 29912866 (6):
- Slc32a1 (solute carrier family 32 (GABA vesicular transporter), member 1)
- Sst (somatostatin)
- Gad1 (glutamate decarboxylase 1)
- Npy (neuropeptide Y)
- Ngf (nerve growth factor)
- Grm1 (glutamate receptor, metabotropic 1)

Markers, PMID 29912866 (7):
- Gad1 (glutamate decarboxylase 1)
- Grm1 (glutamate receptor, metabotropic 1)
- Npy (neuropeptide Y)
- Pnoc (prepronociceptin)
- Reln (reelin)
- Slc32a2
- Sst (somatostatin)

Markers, PMID 29912866 (8):
Slc32a3 Tac1 Sst_ Satb1 Gad1 Erbb4 Grm1 Pvalb

Markers, PMID 29912866 (9):
Sst Erbb4 Gad1 Tac1 Npy Pvalb Slc32a4 Grm1 Satb1

Markers, PMID 29912866 (7):
- Gad1 (glutamate decarboxylase 1)
- Satb1 (special AT-rich sequence binding protein 1)
- Erbb4 (erb-b2 receptor tyrosine kinase 4)
- Pvalb (parvalbumin)
- Grm1 (glutamate receptor, metabotropic 1)
- Tac1 (tachykinin 1)
- Slc32a5

Markers, PMID 29912866 (8):
Pvalb, C1ql1, Snca, Gad1, Satb1, Tac1, Slc32a6, Pthlh

Markers, PMID 29912866 (6):
- Nos1 (nitric oxide synthase 1, neuronal)
- Lhx6 (LIM homeobox protein 6)
- Gad1 (glutamate decarboxylase 1)
- Cacna2d1 (calcium channel, voltage-dependent, alpha2/delta subunit 1)
- Slc32a7
- Reln (reelin)

Markers, PMID 29912866 (7):
Reln_, Gad1, Lhx6, Cacna2d1, Nos1, Slc32a8, Vwa5a

Markers, PMID 29912866 (6):
Cacna2d1 Gad1 Lhx6 Ndnf Nos1 Slc32a9

Markers, PMID 29912866 (6):
Chrm2, Gad1, Ntng1, Pvalb, Slc32a10, Sst

Markers, PMID 29912866 (3):
- Gad1 (glutamate decarboxylase 1)
- Ntng1 (netrin G1)
- Slc32a11

Markers, PMID 29912866 (8):
Cck, Cnr1, Cxcl14, Gad1, Slc17a8, Slc32a12, Sncg, Trp53i11

Markers, PMID 29912866 (9):
- Calb1 (calbindin 1)
- Cck (cholecystokinin)
- Cnr1 (cannabinoid receptor 1)
- Cxcl14 (C-X-C motif chemokine ligand 14)
- Gad1 (glutamate decarboxylase 1)
- Reln (reelin)
- Slc32a13
- Sncg (synuclein, gamma)
- Trp53i11 (transformation related protein 53 inducible protein 11)

Markers, PMID 29912866 (11):
Cnr1 Gad1 Calca Slc32a14 Slc17a8 Trp53i11 Sncg Cck Vip Sema5a Calb1

Markers, PMID 29912866 (5):
Calb2 Gad1 Penk Slc32a15 Vip_

Markers, PMID 29912866 (5):
Slc32a16, Gad1, Penk, Vip, Calb2

Markers, PMID 29912866 (5):
Calb2, Gad1, Penk, Slc32a17, Vip

Markers, PMID 29912866 (4):
Gad1 Nos1 Slc32a18 Sst

Markers, PMID 32726626 (2):
Slc17a7, Tbr1

Markers, PMID 32726626 (2):
Slc17a7, Neurod6

Markers, PMID 32726626 (2):
- Dlx1 (distal-less homeobox 1)
- Gad1 (glutamate decarboxylase 1)

Markers, PMID 32726626 (5):
- Nrxn3 (neurexin III)
- Rbfox3 (RNA binding protein, fox-1 homolog (C. elegans) 3)
- Snap25 (synaptosomal-associated protein 25)
- Syn1 (synapsin I)
- Syt1 (synaptotagmin I)

Markers, PMID 32726626 (1):
Tbr1

Markers, PMID 32726626 (1):
- Slc17a7 (solute carrier family 17 (sodium-dependent inorganic phosphate cotransporter), member 7)

Markers, PMID 32726626 (2):
Bcl11b, Fezf2

Markers, PMID 32726626 (1):
Satb2

Markers, PMID 32726626 (1):
- Prox1 (prospero homeobox 1)

Markers, PMID 33084572 (5):
- Nrn1 (neuritin 1)
- Slc17a7 (solute carrier family 17 (sodium-dependent inorganic phosphate cotransporter), member 7)
- Fh12
- Neurod2 (neurogenic differentiation 2)
- Nrgn (neurogranin)

Markers, PMID 33084572 (6):
Kcnmb2, Rbms3, Kcnip1, Gad1, Gad2, Erbb4

Markers, PMID 33084572 (5):
Fh12, Neurod2, Nrgn, Nrn1, Slc17a7

Markers, PMID 33299180 (3):
- Fibcd1 (fibrinogen C domain containing 1)
- Slc17a7 (solute carrier family 17 (sodium-dependent inorganic phosphate cotransporter), member 7)
- Pex5l (peroxisomal biogenesis factor 5-like)
